GO term: sulfate adenylyltransferase complex (ATP)
Species: Pseudomonas aeruginosa PAO1
Database: Gene Ontology annotations
Description: An enzyme complex that catalyzes the formation adenylylsulfate from sulfate and ATP.
Identifier: GO:0009336
Synonyms: sulphate adenylyltransferase complex (ATP)
Parent terms: is a adenylyltransferase complex; part of cytoplasm
Aspect: cellular component
Evidence codes: IBA biological aspect of ancestor

Genes annotated directly (1):
- cysD (sulfate adenylyltransferase subunit 2): part of, IBA
